TMEM63B
Homo sapiens, miEAA, NPInter mature

microRNAs (89):
hsa-miR-103a-2-5p hsa-miR-107 hsa-miR-1178-3p hsa-miR-1197 hsa-miR-1226-3p hsa-miR-1252-5p hsa-miR-1270 hsa-miR-128-3p hsa-miR-130a-3p hsa-miR-130b-3p hsa-miR-132-3p hsa-miR-143-3p hsa-miR-145-3p hsa-miR-146a-3p hsa-miR-146b-3p hsa-miR-148a-3p hsa-miR-148b-3p hsa-miR-152-3p hsa-miR-15a-3p hsa-miR-15b-3p hsa-miR-15b-5p hsa-miR-16-1-3p hsa-miR-1825 hsa-miR-186-3p hsa-miR-195-3p
hsa-miR-199a-3p hsa-miR-199b-3p hsa-miR-19a-3p hsa-miR-19b-1-5p hsa-miR-212-3p hsa-miR-301a-3p hsa-miR-301b-3p hsa-miR-3065-3p hsa-miR-3125 hsa-miR-3127-5p hsa-miR-3133 hsa-miR-3148 hsa-miR-3150a-3p hsa-miR-3158-3p hsa-miR-3170 hsa-miR-3184-5p hsa-miR-323b-3p hsa-miR-324-3p hsa-miR-340-3p hsa-miR-3666 hsa-miR-373-3p hsa-miR-423-3p hsa-miR-424-3p hsa-miR-4259 hsa-miR-4291
hsa-miR-4295 hsa-miR-454-3p hsa-miR-493-3p hsa-miR-495-3p hsa-miR-497-3p hsa-miR-498-5p hsa-miR-502-3p hsa-miR-508-3p hsa-miR-516a-3p hsa-miR-516b-3p hsa-miR-518c-3p hsa-miR-5195-3p hsa-miR-519a-3p hsa-miR-519b-3p hsa-miR-519c-3p hsa-miR-548b-3p hsa-miR-548d-3p hsa-miR-548p hsa-miR-548x-3p hsa-miR-570-3p hsa-miR-575 hsa-miR-578 hsa-miR-588 hsa-miR-589-3p hsa-miR-590-3p
hsa-miR-592 hsa-miR-596 hsa-miR-602 hsa-miR-615-3p hsa-miR-616-3p hsa-miR-620 hsa-miR-623 hsa-miR-638 hsa-miR-646 hsa-miR-660-5p hsa-miR-7-1-3p hsa-miR-7-2-3p hsa-miR-764 hsa-miR-936
